Organism: Homo sapiens
Source: Gene Ontology annotations
Aspect: biological process
Evidence codes: IDA direct assay

Genes annotated directly (3):
- UGT1A10 (UDP glucuronosyltransferase family 1 member A10): involved in, IDA PMID:18556656
- UGT1A7 (UDP glucuronosyltransferase family 1 member A7): involved in, IDA PMID:18556656
- PRKCE (protein kinase C epsilon): acts upstream of, IDA PMID:18556656

Further genes annotated to more specific terms (5):
- AKR7A3 (aldo-keto reductase family 7 member A3)
- GSTA5 (glutathione S-transferase alpha 5)
- AKR7A2 (aldo-keto reductase family 7 member A2)
- AKR7L (aldo-keto reductase family 7 like (gene/pseudogene))
- NFE2L2 (NFE2 like bZIP transcription factor 2)

GO term: toxin catabolic process
The chemical reactions and pathways resulting in the breakdown of toxin, a poisonous compound (typically a protein) that is produced by cells or organisms and that can cause disease when introduced into the body or tissues of an organism.
Identifier: GO:0009407
Synonyms: toxin breakdown; toxin catabolism; toxin degradation
Parent terms: is a catabolic process; is a toxin metabolic process; is a detoxification
Child terms with annotated genes: mycotoxin catabolic process (5)
